Relations of Homo sapiens KLHL6 in curated interaction databases, through Pathway Commons

KLHL6 interacts with BYSL (IntAct/BioGRID) [PMID 32296183]; CRY2 (IntAct/BioGRID) [PMID 32296183]; CSNK2A1 (BioGRID) [PMID 36736316]; CSNK2A2 (BioGRID) [PMID 36736316]; CSNK2A3 (BioGRID) [PMID 36736316]; CUL3 (BioGRID) [PMID 28807996, 29695787]; DHRS4 (IntAct/BioGRID) [PMID 28514442, 33961781]; ELF1 (BioGRID) [PMID 33961781]; FH (IntAct/BioGRID) [PMID 32296183]; HNF4A (BIND) [PMID 14988562]; HSP90AA1 (BioGRID) [PMID 22939624]; HSP90AB1 (IntAct) [PMID 22939624]; KLHL7 (IntAct/BioGRID) [PMID 28514442, 33961781]; LAMTOR5 (BioGRID) [PMID 28807996]; NUDC (IntAct) [PMID 25036637]; NUDCD3 (IntAct/BioGRID) [PMID 25036637, 28514442, 33961781]; PDLIM7 (BioGRID) [PMID 33961781]; PPP1R1B (IntAct/BioGRID) [PMID 25416956]; PRKN (IntAct) [PMID 32814053]; RC3H2 (IntAct/BioGRID) [PMID 28514442, 29695787, 30209976, 33961781]; SBDS (IntAct/BioGRID) [PMID 26871637]; TMPO (IntAct/BioGRID) [PMID 32296183]; ZYX (BioGRID) [PMID 33961781].
KLHL6 is in a complex with CUL3 (IntAct) [PMID 14681455, 16166635, 24959344, 29249570, 35580799]; RBX1 (IntAct) [PMID 14681455, 16166635, 24959344, 29249570, 35580799].